microRNA set: Hyperplasia
Species: Homo sapiens
Database: miEAA, miRWalk Diseases mature

microRNAs (5):
hsa-miR-449a, hsa-miR-222-3p, hsa-miR-145-5p, hsa-miR-221-3p, hsa-miR-663a
